Organism: Homo sapiens
Source: MSigDB 2026.2.Hs, GO biological process

Members (5):
ALDH18A1, ATP2B4, CAD, CPS1, OTC

Gene list: GOBP_L_CITRULLINE_BIOSYNTHETIC_PROCESS
L-citrulline biosynthetic process
Exact source: GO:0019240
